# positive regulation of signaling

Organism: Mus musculus
Source: miEAA, miRPathDB GO Biological process mature

microRNAs (8):
- mmu-miR-466o-5p
- mmu-miR-466b-5p
- mmu-miR-135a-5p
- mmu-miR-466c-5p
- mmu-miR-186-5p
- mmu-miR-135b-5p
- mmu-miR-3073a-3p
- mmu-miR-1a-3p
